Gene list: Cervical dystonia
Species: Homo sapiens
Database: Enrichr library Rare Diseases AutoRIF Gene Lists
Set type: genes associated with a disease
Resource: https://amp.pharm.mssm.edu/geneshot/

Genes (261):
CRP, EGF, SPTBN4, APOE, MCC, TUBB3, AARS1, PKD1, SLC18A3, SAG, TUBB4A, ZAN, SNAP25, POLE, AVIL, ATP1A3, DRD2, CAPN11, CDC6, SELL, TF, KL, RUNX2, ACVR1, BOLL,
BAD, COL1A1, FAU, C7, ANO3, AGA, FBN1, GALE, CIT, DPT, BDNF, PTMS, PTN, STS, SKI, TCF7L2, VIM, STRADA, PNKD, SLC2A1, IDE, ATXN7, TSR2, TIFAB, GFAP,
HTT, SPR, ADM, SACS, PI15, MARS1, NSF, F2, PALM, PTEN, PTS, G6PD, SLC17A7, TTPA, AKT1, MOK, CTBS, ALS2, MIA, C6, CARS1, TOR2A, TGM6, KIF1C, SCN1A,
C3, COL6A1, TRPV1, CPM, OPA1, OMD, SLC39A14, HLA-DQB1, SNAP23, ATM, KCNA1, EGFR, NKX2-1, SNAP47, ABO, DBH, MALL, VPS13C, BIN1, TCF4, COIL, CGA, NMS, ATF4, ATP1A2,
LEP, POLK, BRAF, LBP, PI3, UNC13B, CAST, AFP, NDUFV2, PARK7, ASL, SNAP29, BSN, MOG, CCS, BCR, AARD, TSR1, KMT2B, NTS, FMR1, RYR1, CAMK4, LRRK2, DDC,
ANG, NAV1, CD2, SGCE, TAF1, RAB12, APC, MARK2, RB1, POLG, NALCN, CDA, CD99, FGF14, CDKN1A, TNNI2, DRD5, ASPN, PINK1, TOR1A, UCHL1, POMC, PIP, HLA-B, INS,
ADO, DNM2, SLC39A8, MYOM1, CA2, ITCH, MPG, GCH1, CSK, ARC, PDC, PGD, CACNA1A, SRI, COL4A1, ELN, KCTD17, ACE, NODAL, ATP7A, VIP, REN, HLA-DRB1, MAZ, CREBBP,
CFD, CHD7, C2, COMT, HAL, PRCD, C5, DAP, MVD, POLL, PCNA, FUS, GPI, MTM1, HLA-DQA1, PSD, MAK, TRPV4, MICC, THAP1, HPN, COL6A2, TIMM8A, ATP13A2, SP2,
PRKN, COX20, HLA-A, PRRT2, CHRNA4, ATXN2, TIFA, RET, GNA14, RHO, HPD, CDK2, CARMIL1, F3, TLE5, CIZ1, PRKCG, ATP2A3, PRKRA, NAPB, COL6A3, PLAU, DMD, MSN, GDA,
INHA, RAN, C9, SPG7, MOS, TES, CFP, DCT, MAP2, LCT, TRIO, MSC, SNCA, ATP7B, SLC30A10, GNAL, ABR, GSR, FYN, STRAP, HTRA2, UBC, KY, SMS, ANGPTL6,
CIDEA, AFG3L2, EDC4, MAL, CACNB4, HP, NEUROG1, BID, MYOD1, CHD3, PIEZO1
